Gene set: cellular response to iron ion
Species: Homo sapiens
Database: Harmonizome dataset GO Biological Process Annotations 2025
Description: Any process that results in a change in state or activity of a cell (in terms of movement, secretion, enzyme production, gene expression, etc.) as a result of an iron ion stimulus. (Gene Ontology, GO_0071281)
Link: http://amigo.geneontology.org/amigo/term/GO:0071281
Set type: biological process
Association: gene-biological process associations from curated gene annotations
Measurement: association by literature curation

Genes (7):
- B2M (beta-2-microglobulin)
- BMP6 (bone morphogenetic protein 6)
- HFE (homeostatic iron regulator)
- SLC25A39 (solute carrier family 25 member 39)
- TF (transferrin)
- TFAP2A (transcription factor AP-2 alpha)
- TFR2 (transferrin receptor 2)
